Organism: Homo sapiens
Source: MSigDB 2026.2.Hs, GO biological process

Members (23):
FGR, UNC13D, ADGRE2, PLA2G3, GAB2, VAMP8, RAC2, STXBP2, SPHK2, CD84, TAC1, FES, CD300A, STXBP1, SNX4, GATA1, VAMP7, GATA2, LGALS9, LYN, PDPK1, ADORA3, FERRY3

Gene list: GOBP_REGULATION_OF_MAST_CELL_DEGRANULATION
regulation of mast cell degranulation
Exact source: GO:0043304
